Organism: Homo sapiens
Source: Alliance of Genome Resources disease annotations
Evidence codes: IAGP association of genotype and phenotype; IDA direct assay; IEA electronic annotation; IMP mutant phenotype

Associated genes (14):
- ADAMTSL4 (ADAMTS like 4): implicated via orthology, IEA based on adamtsl4 (Dre)
- AXIN2 (axin 2): implicated via orthology, IEA based on Axin2 (Mmu)
- BBS9 (Bardet-Biedl syndrome 9): implicated, IAGP PMID:23160099
- CYP26B1 (cytochrome P450 family 26 subfamily B member 1): implicated via orthology, IEA based on cyp26b1 (Dre)
- FGFR2 (fibroblast growth factor receptor 2): implicated, IAGP PMID:19624690; IAGP PMID:8946174; IMP PMID:19627528
- FGFR3 (fibroblast growth factor receptor 3): implicated, IAGP PMID:11467490
- FLNA (filamin A): implicated, IAGP PMID:25873011
- FREM1 (FRAS1 related extracellular matrix 1): implicated, IAGP PMID:21931569
- GNAS (GNAS complex locus): implicated via orthology, IEA based on gnas (Dre)
- MSX2 (msh homeobox 2): implicated via orthology, IEA based on Msx2 (Mmu) | implicated, IAGP PMID:8968743
- NEIL1 (nei like DNA glycosylase 1): implicated via orthology, IEA based on Neil1 (Rno)
- NELL1 (neural EGFL like 1): implicated via orthology, IEA based on Nell1 (Rno)
- NOG (noggin): implicated, IDA PMID:19627528
- SKI (SKI proto-oncogene): implicated via orthology, IEA based on skia (Dre), skib (Dre)

Associated genes: implicated, IAGP (4):
- RNU12 (RNA, U12 small nuclear)
- IL11RA (interleukin 11 receptor subunit alpha)
- ALX4 (ALX homeobox 4)
- PPP3CA (protein phosphatase 3 catalytic subunit alpha)

Further genes annotated to more specific terms (70):
- DHRS3 (dehydrogenase/reductase 3)
- SF3B2 (splicing factor 3b subunit 2)
- MYH7 (myosin heavy chain 7)
- RPS28 (ribosomal protein S28)
- NOLC1 (nucleolar and coiled-body phosphoprotein 1)
- MYH4 (myosin heavy chain 4)
- MYH1 (myosin heavy chain 1)
- ERF (ETS2 repressor factor)
- ORMDL1 (ORMDL sphingolipid biosynthesis regulator 1)
- SMAD2 (SMAD family member 2)
- DHODH (dihydroorotate dehydrogenase (quinone))
- TSR2 (TSR2 ribosome maturation factor)
- MYH6 (myosin heavy chain 6)
- RAB23 (RAB23, member RAS oncogene family)
- FYN (FYN proto-oncogene, Src family tyrosine kinase)
- BLK (BLK proto-oncogene, Src family tyrosine kinase)
- ZSWIM6 (zinc finger SWIM-type containing 6)
- ORMDL2 (ORMDL sphingolipid biosynthesis regulator 2)
- HCK (HCK proto-oncogene, Src family tyrosine kinase)
- TGFBR1 (transforming growth factor beta receptor 1)
- TCF12 (transcription factor 12)
- POLR1C (RNA polymerase I and III subunit C)
- POLR1B (RNA polymerase I subunit B)
- ZIC3 (Zic family zinc finger 3)
- SMAD6 (SMAD family member 6)
- RECQL4 (RecQ like helicase 4)
- ZIC1 (Zic family zinc finger 1)
- POR (cytochrome p450 oxidoreductase)
- YES1 (YES proto-oncogene 1, Src family tyrosine kinase)
- IFT122 (intraflagellar transport 122)
- IFT43 (intraflagellar transport 43)
- MYH13 (myosin heavy chain 13)
- TGFB3 (transforming growth factor beta 3)
- FGFR1 (fibroblast growth factor receptor 1)
- FOXI3 (forkhead box I3)
- MYH15 (myosin heavy chain 15)
- MYH7B (myosin heavy chain 7B)
- MYH3 (myosin heavy chain 3)
- MYH2 (myosin heavy chain 2)
- EFTUD2 (elongation factor Tu GTP binding domain containing 2)
- TCOF1 (treacle ribosome biogenesis factor 1)
- POLR1D (RNA polymerase I and III subunit D)
- IFT140 (intraflagellar transport 140)
- MEGF8 (multiple EGF like domains 8)
- RPS23 (ribosomal protein S23)
- LYN (LYN proto-oncogene, Src family tyrosine kinase)
- WDR35 (WD repeat domain 35)
- SPECC1L (sperm antigen with calponin homology and coiled-coil domains 1 like)
- P4HB (prolyl 4-hydroxylase subunit beta)
- TGFB2 (transforming growth factor beta 2)
- MASP1 (MBL associated serine protease 1)
- SMAD3 (SMAD family member 3)
- ORMDL3 (ORMDL sphingolipid biosynthesis regulator 3)
- FRK (fyn related Src family tyrosine kinase)
- TWIST2 (twist family bHLH transcription factor 2)
- CD96 (CD96 molecule)
- LCK (LCK proto-oncogene, Src family tyrosine kinase)
- TWIST1 (twist family bHLH transcription factor 1)
- POLR1A (RNA polymerase I subunit A)
- MYH8 (myosin heavy chain 8)
- CILK1 (ciliogenesis associated kinase 1)
- EDNRA (endothelin receptor type A)
- GLI3 (GLI family zinc finger 3)
- SF3B4 (splicing factor 3b subunit 4)
- SEC24D (SEC24 homolog D, COPII component)
- GJA1 (gap junction protein alpha 1)
- SRC (SRC proto-oncogene, non-receptor tyrosine kinase)
- FGR (FGR proto-oncogene, Src family tyrosine kinase)
- TGFBR2 (transforming growth factor beta receptor 2)
- WDR19 (WD repeat domain 19)

Disease: craniosynostosis
A synostosis that results in premature fusion located in skull.
Identifier: DOID:2340
Synonyms: acrocephaly; Brachycephaly; craniostenoses; Craniostenosis; craniosynostoses; Craniosynostosis, nonsyndromic unicoronal
Parent terms: is a synostosis; is a Craniofacial Abnormalities
Child terms with annotated genes: Loeys-Dietz syndrome (9); cranioectodermal dysplasia (6); Baller-Gerold syndrome (1); Beare-Stevenson cutis gyrata syndrome (1); Cole-Carpenter syndrome (2); 3MC syndrome 1 (1); Muenke syndrome (1); craniosynostosis 7 (1); craniosynostosis 6 (1); craniosynostosis 2 (1); craniosynostosis 1 (1); craniosynostosis 3 (1); craniosynostosis 4 (1); brachycephaly, trichomegaly, and developmental delay (1); craniosynostosis-scoliosis syndrome (1); frontonasal dysplasia 2 (1); Antley-Bixler syndrome (2); Jackson-Weiss syndrome (2); C syndrome (1); acrocephalosyndactylia (7); Crouzon syndrome (39)
